microRNA set: GABRB2
Species: Homo sapiens
Database: miEAA, NPInter mature

microRNAs (51):
hsa-miR-101-3p, hsa-miR-1183, hsa-miR-126-3p, hsa-miR-129-2-3p, hsa-miR-1297, hsa-miR-1304-5p, hsa-miR-134-5p, hsa-miR-140-3p, hsa-miR-190a-5p, hsa-miR-190b-5p, hsa-miR-191-3p, hsa-miR-194-3p, hsa-miR-19a-3p, hsa-miR-19b-1-5p, hsa-miR-19b-2-5p, hsa-miR-2053, hsa-miR-223-3p, hsa-miR-26a-2-3p, hsa-miR-26b-3p, hsa-miR-297, hsa-miR-298, hsa-miR-29a-3p, hsa-miR-29b-1-5p, hsa-miR-29b-2-5p, hsa-miR-29c-3p,
hsa-miR-3118, hsa-miR-3145-3p, hsa-miR-34b-3p, hsa-miR-374b-3p, hsa-miR-376a-3p, hsa-miR-376b-3p, hsa-miR-380-3p, hsa-miR-410-3p, hsa-miR-4312, hsa-miR-4317, hsa-miR-466, hsa-miR-490-3p, hsa-miR-497-3p, hsa-miR-545-3p, hsa-miR-548c-3p, hsa-miR-548m, hsa-miR-567, hsa-miR-574-3p, hsa-miR-578, hsa-miR-612, hsa-miR-643, hsa-miR-656-3p, hsa-miR-664a-3p, hsa-miR-875-3p, hsa-miR-9-3p,
hsa-miR-944
